15023835-Figure3b
Homo sapiens, Harmonizome dataset GeneSigDB Published Gene Signatures

Study: PMID:15023835
Link: http://genesigdb.org/genesigdb/signaturedetail.jsp?signatureId=15023835-Figure3b
Set type: PubMedID
Association: gene-PubMedID associations by PubMedID of publication reporting gene signature
Measurement: association by data aggregation

Genes (32):
- USP6NL (USP6 N-terminal like)
- KLK13 (kallikrein related peptidase 13)
- PLA2G4A (phospholipase A2 group IVA)
- ENDOU (endonuclease, poly(U) specific)
- IL1RN (interleukin 1 receptor antagonist)
- EGFL8 (EGF like domain multiple 8)
- ANXA9 (annexin A9)
- CRABP2 (cellular retinoic acid binding protein 2)
- ATP10B (ATPase phospholipid transporting 10B (putative))
- PDLIM5 (PDZ and LIM domain 5)
- FGFBP1 (fibroblast growth factor binding protein 1)
- TOP3BP1 (DNA topoisomerase III beta pseudogene 1)
- LCN2 (lipocalin 2)
- PPT2 (palmitoyl-protein thioesterase 2)
- CRYM (crystallin mu)
- RLIG1 (RNA 5'-phosphate and 3'-OH ligase 1)
- RHOD (ras homolog family member D)
- HSPA4L (heat shock protein family A (Hsp70) member 4 like)
- SERPINB2 (serpin family B member 2)
- PARD3 (par-3 family cell polarity regulator)
- WASF1 (WASP family member 1)
- CDS1 (CDP-diacylglycerol synthase 1)
- ABLIM1 (actin binding LIM protein 1)
- MAL (mal, T cell differentiation protein (MAL blood group))
- ECM1 (extracellular matrix protein 1)
- SPRR2G (small proline rich protein 2G)
- SNCG (synuclein gamma)
- IGFBP6 (insulin like growth factor binding protein 6)
- SERPINB4 (serpin family B member 4)
- CSTA (cystatin A)
- EXPH5 (exophilin 5)
- TGM3 (transglutaminase 3)
